Fatty acid desaturase, type 1
Homo sapiens, Harmonizome dataset InterPro Predicted Protein Domain Annotations

Link: https://www.ebi.ac.uk/interpro/entry/IPR005804
Set type: protein domain
Association: protein-protein domain associations by sequence similarity to domain signatures
Measurement: association by computational motif search

Genes (8):
FADS2, SCD, DEGS2, FADS1, SCD5, FADS3, FADS6, DEGS1
